PSENEN (Homo sapiens): relations recorded in MSigDB transcription factor motif sets

PSENEN has its expression controlled by ATF1; ATF2; CREB1; E4F1; GABPA; GABPB1; GABPB2; GATA3; HSF1; NR3C1; NRF1; SREBF1; SRF.